Hereditary Sensory Autonomic Neuropathy, Type 2
Homo sapiens, DisGeNET, all sources

UMLS: C0020072
Class: Disease or Syndrome

Score 0.3 or more (5):
RETREG1 DNMT1 NGF NTRK1 SCN9A

Score 0.1 to 0.3 (2):
- WNK1 (WNK lysine deficient protein kinase 1)
- KIF1A (kinesin family member 1A)

Score below 0.1, mostly text-mined (1):
- SLC12A5 (solute carrier family 12 member 5)
